Set: SPAG17
Species: Homo sapiens
Database: Harmonizome dataset Pathway Commons Protein-Protein Interactions
Description: sperm associated antigen 17.  (NCBI Entrez Gene Database, 200162)
Link: http://www.ncbi.nlm.nih.gov/gene/200162
Set type: interacting protein
Association: protein-protein associations from low-throughput or high-throughput protein-protein interaction data
Measurement: association by data aggregation

Genes (80):
- ACLY (ATP citrate lyase)
- AHCY (adenosylhomocysteinase)
- AIFM1 (apoptosis inducing factor mitochondria associated 1)
- C10orf90 (chromosome 10 open reading frame 90)
- CCT3 (chaperonin containing TCP1 subunit 3)
- CCT4 (chaperonin containing TCP1 subunit 4)
- CCT5 (chaperonin containing TCP1 subunit 5)
- CLPX (caseinolytic mitochondrial matrix peptidase chaperone subunit X)
- COPB1 (coat protein complex I subunit beta 1)
- CYB5R4 (cytochrome b5 reductase 4)
- DARS2 (aspartyl-tRNA synthetase 2, mitochondrial)
- DDX17 (DEAD-box helicase 17)
- DDX39B (DExD-box helicase 39B)
- DDX3X (DEAD-box helicase 3 X-linked)
- DDX3Y (DEAD-box helicase 3 Y-linked)
- DDX4 (DEAD-box helicase 4)
- DDX5 (DEAD-box helicase 5)
- DNAJA1 (DnaJ heat shock protein family (Hsp40) member A1)
- DNAJA2 (DnaJ heat shock protein family (Hsp40) member A2)
- DNAJA3 (DnaJ heat shock protein family (Hsp40) member A3)
- DNAJB11 (DnaJ heat shock protein family (Hsp40) member B11)
- EEF1A1 (eukaryotic translation elongation factor 1 alpha 1)
- EEF1A1P5 (eukaryotic translation elongation factor 1 alpha 1 pseudogene 5)
- EEF1A2 (eukaryotic translation elongation factor 1 alpha 2)
- FASN (fatty acid synthase)
- FUS (FUS DNA/RNA binding protein)
- GTF2I (general transcription factor IIi)
- HAX1 (HCLS1 associated protein X-1)
- HBD (hemoglobin subunit delta)
- HNRNPF (heterogeneous nuclear ribonucleoprotein F)
- HNRNPH1 (heterogeneous nuclear ribonucleoprotein H1)
- HNRNPH2 (heterogeneous nuclear ribonucleoprotein H2)
- HNRNPUL1 (heterogeneous nuclear ribonucleoprotein U like 1)
- HSP90AA1 (heat shock protein 90 alpha family class A member 1)
- HSP90AB1 (heat shock protein 90 alpha family class B member 1)
- HSP90B1 (heat shock protein 90 beta family member 1)
- HSPA4 (heat shock protein family A (Hsp70) member 4)
- HSPD1 (heat shock protein family D (Hsp60) member 1)
- KIF5B (kinesin family member 5B)
- MACC1 (MET transcriptional regulator MACC1)
- MAN1B1 (mannosidase alpha class 1B member 1)
- MATR3 (matrin 3)
- MCM2 (minichromosome maintenance complex component 2)
- MYH9 (myosin heavy chain 9)
- OCIAD2 (OCIA domain containing 2)
- PCMT1 (protein-L-isoaspartate (D-aspartate) O-methyltransferase)
- POLR2A (RNA polymerase II subunit A)
- POLR2B (RNA polymerase II subunit B)
- PRDX1 (peroxiredoxin 1)
- PRDX2 (peroxiredoxin 2)
- PRDX4 (peroxiredoxin 4)
- PSIP1 (PC4 and SRSF1 interacting protein 1)
- PSMD12 (proteasome 26S subunit, non-ATPase 12)
- PSPC1 (paraspeckle component 1)
- ROCK2 (Rho associated coiled-coil containing protein kinase 2)
- RPSA (ribosomal protein SA)
- RUVBL1 (RuvB like AAA ATPase 1)
- RUVBL2 (RuvB like AAA ATPase 2)
- SARNP (SAP domain containing ribonucleoprotein)
- SEC24C (SEC24 homolog C, COPII component)
- SEC31A (SEC31 homolog A, COPII component)
- SERPINA12 (serpin family A member 12)
- SFPQ (splicing factor proline and glutamine rich)
- SNRPA (small nuclear ribonucleoprotein polypeptide A)
- SPATA7 (spermatogenesis associated 7)
- TCP1 (t-complex 1)
- TFG (trafficking from ER to golgi regulator)
- TIMM50 (translocase of inner mitochondrial membrane 50)
- TRIM28 (tripartite motif containing 28)
- TSLIG3B (tRNA splicing ligase complex subunit 3B)
- TUBA1A (tubulin alpha 1a)
- TUBA1C (tubulin alpha 1c)
- TUBB (tubulin beta class I)
- TUBB2A (tubulin beta 2A class IIa)
- TUBB4B (tubulin beta 4B class IVb)
- TUBB6 (tubulin beta 6 class V)
- USP9X (ubiquitin specific peptidase 9 X-linked)
- VCP (valosin containing protein)
- VPS54 (VPS54 subunit of GARP complex)
- YWHAE (tyrosine 3-monooxygenase/tryptophan 5-monooxygenase activation protein epsilon)
